Organism: Escherichia coli K-12
Source: Gene Ontology annotations
Aspect: biological process
Evidence codes: IDA direct assay

Genes annotated directly (1):
- lysU (lysyl-tRNA synthetase): involved in, IDA PMID:31178354

GO term: RNA capping
The sequence of enzymatic reactions by which a cap structure is added to the 5' end of nascent RNA polymerase transcripts. Examples of RNA capping include 7-methyl-G caps found on all RNA polymerase II transcripts and nucleotide-containing cofactor caps, such as NAD(H) or FAD, found on bacterial trancripts.
Identifier: GO:0036260
Parent terms: is a RNA 5'-end processing
